Organism: Homo sapiens
Source: Probes & Drugs

Targets (4):
- MAPT (microtubule associated protein tau): biochemical pActivity 5.5
- FTL (ferritin light chain): biochemical pActivity 4.95
- LMNA (lamin A/C): biochemical pActivity 4.7
- TSHR (thyroid stimulating hormone receptor): biochemical pActivity 4.9

Compound: WAY-625763
